Organism: Macaca mulatta
Source: Gene Ontology annotations
Aspect: biological process
Evidence codes: IEA electronic annotation

Genes annotated directly (2):
- NOTCH1 (notch receptor 1): involved in, IEA
- NRG1 (neuregulin 1): involved in, IEA

Further genes annotated to more specific terms (1):
ACVR1

GO term: endocardial cell differentiation
The process in which a relatively unspecialized cell acquires the specialized structural and/or functional features of an endocardial cell. An endocardial cell is a specialized endothelial cell that makes up the endocardium portion of the heart. The endocardium is the innermost layer of tissue of the heart, and lines the heart chambers.
Identifier: GO:0060956
Parent terms: is a cardiac endothelial cell differentiation; part of endocardium development
Child terms with annotated genes: endocardial cell fate commitment (1)
